# MEF2B (myocyte enhancer factor 2B)

Organism: Homo sapiens
Source: ChEA3 tissue library, colon
Content: genes co-expressed with the factor in samples of this tissue

Co-expressed genes (300):
DTX1, SERPINA9, HTR3A, P2RX5, PTGDS, CD19, CPNE5, MZB1, CD22, FKBP11, BLK, DERL3, IRAG2, PIM2, IGHG4, GGA2, SH2B2, NEIL1, TAS1R3, POU2F2, ADGRG5, CYBA, CD79A, STAP1, CYBC1,
RHOH, MAP4K1, PAX5, POU2AF1, CTD-2192J16.22, RFTN1, CD79B, SYVN1, IGHG3, TNFRSF4, TCL1A, ISG20, HSH2D, IGLC3, IGLL5, CD27, AC233755.2, H1-10, CLEC17A, IGHV3-11, SP140, PDCD1, FCRLA, SSR4, RP11-294C11.2,
TAMALIN, FAM167B, PNOC, IGHV4-61, SPAG4, CHST2, CXCR5, CD38, HERPUD1, SEMA4A, IGHV4-55, MEI1, GLCCI1, IGHG1, KLHL6, PTP4A3, CR2, IGKV1-5, IGLC2, INAFM1, IGKV1D-39, IGLV1-51, MS4A1, TNFRSF13C, PTPRCAP,
EMID1, EML3, ST6GAL1, MMP23B, IGHV3-33, CARMIL2, SOCS1, SNRNP70, ADORA2A, IRF8, DENND6B, IGKV2-28, LAX1, IGHV4-59, PTPN7, DOK3, SEPTIN1, ARID5A, IGHV2-5, VPREB3, CRELD2, LMF2, IGHV3-20, VAMP1, IGLV6-57,
USF2, IGKV3-15, TMC6, TP53INP1, LCNL1, CD72, IGLV3-21, SIPA1, FDCSP, SLC17A9, IGHV3-21, TSC22D3, IGHGP, JAK3, IGKV1D-33, MGAT1, IL21R, IGHV3-30, CD180, BTK, LAG3, ACAP1, SLAMF1, IGHV3OR16-12, SMAP2,
ZBP1, CCS, PCED1A, IGHV3-19, SEC11C, CCDC88B, HLA-DOB, RPL3P4, CH17-212P11.4, HTRA3, DEF8, WIPF1, FCRL2, SYTL1, CBFA2T3, TXNDC11, CCM2, MAN2B1, IGHV3-53, CSK, AIM2, IGHV3-71, ABHD17A, CH17-60O17.5, HCLS1,
IGHG2, NFKBIE, IGHV3-23, CLASRP, RP11-170L3.5, PRKD2, MYDGF, RASSF1, HDAC10, IGLV2-23, TMEM160, UNC93B1, CFD, IGKV1-22, P2RY8, IRF4, WDR45, IGLV4-60, TMC8, SCAND1, IGLC1, AC103563.4, CD40, REX1BD, HMCES,
NPIPB3, LAPTM5, FASTK, IGKC, CCL21, COX4I2, MZT2B, ARHGAP4, DPP7, TNFRSF18, RAC2, NFKB2, PHF1, IGHV3OR16-8, FCRL3, IGLV1-40, SLAMF6, CLDN5, CXCR4, LTF, AC233755.1, ARSA, C2CD4B, DEF6, PPP6R1,
MAPKAPK2, SNX29P2, CRTC2, ALDH16A1, IGHV2-26, CTSH, TYK2, IGLV2-14, RBM38, IRF3, IGLV1-44, CD53, RCSD1, FBXL15, C11orf96, TFEB, AC012314.1, AC012314.2, AC012314.3, AC012314.4, AC012314.5, AC012314.6, LINGO3, HEXD, RFXANK,
CPXM1, INPP5D, PLEKHA2, FAM30C, GSDMD, HDAC7, BANK1, B4GALT7, CH17-60O17.7, RHBDF2, IGKV3-11, IGHA1, CUTA, TPSAB1, TPSB2, FCRL5, IFNAR2, IGHV3-15, XBP1, IGHV3-73, NME3, P2RX1, DUSP22, GRAMD1A, CD37,
IGHV1-46, GNG8, TNFRSF17, FAM89B, GNG7, IL16, TMEM259, TOR3A, TOP3BP1, SEC61B, BASP1, IGLV1-36, IGLV3-1, IGLV3-25, MRPL54, SLC15A3, IGHV8-51-1, SELENOO, IGHV3-7, ORAI1, TRIR, CYGB, SOD3, ARL6IP4, IGLV1-47,
SLC38A10, TENT5C, CNPY3, SDF2L1, IL24, TNK2, SSBP4, PTK2B, ZNF580, CARD11, IGKV1OR2-108, IGHV6-1, CXXC1, NNMT, DNLZ, TIGIT, CCDC85B, HM13, STAT5A, LSP1, FCGR2B, IGKV2-30, RASAL3, LPXN, SUSD3
